Disease: complex cortical dysplasia with other brain malformations 12
Species: Rattus norvegicus
Database: Alliance of Genome Resources disease annotations
Description: A complex cortical dysplasia with other brain malformations characterized by severe to profound neurodevelopmental delay with absent speech, central hypotonia, peripheral spasticity, cortical visual impairment, and dysmorphic craniofacial features that has material basis in homozygous or compound heterozygous mutations in the CAMSAP1 gene on chromosome 9q34.
Identifier: DOID:0061141
Synonyms: CAMSAP1-RELATED NEURONAL MIGRATION DISORDER; CDCBM12; CORTICAL DYSPLASIA, COMPLEX, WITH OTHER BRAIN MALFORMATIONS 12
Parent terms: is a autosomal recessive disease; is a complex cortical dysplasia with other brain malformations
Evidence codes: IEA electronic annotation

Associated genes (1):
- Camsap1 (calmodulin regulated spectrin-associated protein 1): implicated via orthology, IEA based on CAMSAP1 (Hsa)
